Organism: Homo sapiens
Source: TISSUES (Jensen lab), knowledge channel; confidence from 1 to 5
Aspect: BrendaTissueOBO

Genes annotated directly: confidence 4, UniProtKB-RC (11):
BARX1 CLPTM1 FGD1 HMX1 LDB1 PITX2 PITX3 SHOX2 SUPT3H TNIP1 VSX1

Term: craniofacial region
Relating to both the face and the cranium.
Identifier: BTO:0003370
Parent terms: part of head
